arteriosclerotic cardiovascular disease
Homo sapiens, Harmonizome dataset GWASdb SNP-Disease Associations

Link: http://jjwanglab.org/gwasdb/gwasdb2/gwasdb2/go_trait/DOID:2348
Set type: disease
Association: gene-disease associations by manual GWAS curation
Measurement: genetic association by data aggregation from genome-wide association and other genetic association studies

Genes (514):
LPA, LDLR, APOB, APOC1, F5, GTF2H1, MTHFR, CASR, HMGCR, ABCG8, MYH7B, SUGP1, LDAH, HPS5, PCSK9, APOE, HPR, FADS1, DOCK7, F7, CPS1, CBS, LOC157273, NAT8, ZFPM2,
PRKN, LDHA, CDKN2B-AS1, TOMM40, SLC22A1, HNF1A, ST3GAL4, CETP, NOX4, TOP1, PLG, CSTA, SAA1, USP24, HLA-DRA, ITGA4, LDHC, IRF8, NPC1L1, OR9G1, CELSR2, ABCG2, NYNRIN, GCKR, MACO1,
IGF2R, MDGA2, DNAH11, HFE, GPAM, FADS2, PLEC, MIX23, MEAF6, NEGR1, CSNK1G3, PROCR, PDGFC, CYP24A1, APOH, SYTL3, SYNE1, BRCA2, MYH15, ZPR1, ATG4C, PCGF3, FAM162A, CD82, MTARC1,
FANCA, DGKD, CARS1, LEPR, MTR, DPYD, ABCG5, TRDMT1, CUBN, PARP9, KPNA1, TIAM2, PRDX1, DNAJC13, SLCO1B1, VLDLR, ARID1B, FRK, EFCAB13, ANXA9, BUD13, EHBP1, FGF21, MTMR3, SLC17A3,
CMTM6, PACRG, DOK7, CLMN, PINX1, GTPBP10, PSKH1, WDR5B, RYR3, PPARA, GPN1, LPL, IFT172, COL11A2, CTNNA3, UGT1A10, ZNF512, DPEP2, SLC17A4, SPATA31H1, NOX3, RGS17, AR, TPD52, ASB18,
CR1L, LOC339975, EPB41L2, APOA5, AGPAT4, EZR, PTPRD, GTF3C2, TULP4, ABI2, CCL28, ZDHHC14, RNF150, DNAJC5B, PTGR1, DOCK6, RBFOX1, S1PR2, ABCA1, BNC2, WDR81, VEPH1, GRM8, IGSF5, ICA1,
LINC02915, AP3B2, CNTN6, SYT17, GFI1B, WDFY4, SLCO5A1, PAX5, PRDM16, TTC7A, SOX5, MYO5A, CADPS, MAST4, FADS3, SCUBE1, CRPPA, IRAG2, MIR22HG, FAM222B, RNF213, GTF2E2, CD109, NRG1, NALF1,
DNM2, TSHZ2, RBMS3, PCSK2, C11orf40, SHLD1, HIGD1C, PRTFDC1, ANKRD6, CNTN1, ADGRB3, SLC44A3, COMMD10, SERPINF2, APOC1P1, TCF7L2, DNAH5, PYGB, SHB, RGS14, DAP, RNF157, SLC28A3, NECTIN2, ADGRL2,
FNDC4, CNTNAP5, KIF13B, AAK1, COBLL1, TUBA3C, PRPF6, TMEM258, PRIM2, CDC42BPA, SORCS1, ISM1, NUP98, MYRF, KLF12, RELN, GLIS1, PRKCE, EYS, SPMIP4, SLC4A1AP, OPCML, ZNF213, CCDC178, USP47,
SYT6, SLCO3A1, ARL15, HOTTIP, ABCB5, LIPC, IQCK, EIF3L, NAB1, TGIF1, ANTXR1, ATXN1, GRM3, MLXIPL, EIF2B4, PPM1G, BABAM2, CSGALNACT2, ZNF513, TRIM6, SNX17, KIF16B, NRBP1, DCPS, PLXNA4,
MARCHF1, ZNF257, FBXL7, GRIA4, LINC00305, MTAP, GPRC5B, EPHA6, CR1, ENOX1, RPA3, IGF1, TTC27, FDFT1, PHLDB2, COL13A1, KIAA0319, HDAC4, RALA, LRRIQ3, GLIS3, FTCD, USP13, ZBBX, MCF2L2,
UTP20, OFCC1, PLXND1, RASSF6, LAMB1, ZBTB16, KAT2B, PRP4K, PAMR1, ELOVL5, SLC26A9, SH3BP4, RPH3AL, FKBP7, PAIP2B, SIK3, MICA, INTS3, L3MBTL4, GCSAML, SETD5, GUCY2D, IL4I1, TEKT5, LRRC49,
GPR180, FEN1, NUTF2, ANKS1B, SMOC2, RIMS1, ASTN2, SLC9A9, KCNQ5, IRF6, RASGEF1A, LINC00320, FHIT, ST3GAL3, GALNT2, MTMR2, LUZP2, NELL1, ATP8B1, NRDE2, SLC38A4, NYAP2, KDM4B, KHDC1L, ST6GALNAC3,
CACNA2D3, C19orf38, CLNK, KCNH5, MACROD2, PRKCA, SHPK, PROC, CD44, ST8SIA1, CDH4, ROBO2, RNF152, CELF4, NUP62, FER1L6, TEAD3, FAM187B, ITGA11, SLC13A5, LRRN2, TMEM14A, BCKDHB, ZNF415, ADRA1A,
TNFRSF11A, PKHD1, XPO4, AMPD3, XRCC1, MATN2, CPEB3, DGKI, KCNQ1, DICER1-AS1, GAB1, PROS1, UNC13C, SGCZ, EGFLAM, SOSTDC1, TUBGCP3, FAM163A, TPTE2P6, HS6ST3, UTP25, CACNA1I, LRRC3B, PNPT1, ADGRG5,
KPNA5, ZNF676, PLEKHA7, VTI1A, CLDN16, ITPR2, THAP10, PIGN, TBL2, NPR1, ATF5, NRXN2, MSH5, KCNMA1, TBXAS1, PLB1, PRICKLE2, FAM13A, ADAM12, ABCC9, NPAS3, TULP1, DSCAM, STAU2, BAZ1B,
FOXP1, SP140, ITGB1, IL20RA, MAGI2, CNTN5, HPGDS, TP63, STAB2, LARGE1, DAPK1, COL5A3, CCT5, ZNF217, LVRN, DGKH, RPH3A, LDAF1, USP6NL, MOXD1, RORA, CDKAL1, GPC6, MPRIP, KDSR,
CSMD1, FLT1, LIMCH1, GRAP2, CERS6, DDX55, NCK2, ERCC3, SMARCAD1, TRPM1, TM4SF4, EPHX1, PKN2, SMARCA4, SLC16A10, PAK5, CERT1, ALDH1B1, COL1A2, ST8SIA4, QRFPR, ABCA5, LOC729950, RBFOX2, KIAA0825,
TAP1, NTM, ARHGAP10, GRIN2A, PPARG, TMC1, COL23A1, SYBU, COG5, ADAMTSL1, DIRC3, FOXN3, DCUN1D2, PTPRB, GBP2, DPYSL2, LYRM4, DYNLT5, SLC22A23, KLHDC7A, GADL1, PDZD2, TLE2, KCNG3, KCNH8,
LRP1B, AFAP1L1, LARP6, GRM1, KLK11, PCSK5, GFRA2, USH2A, CARM1, DOCK1, ALK, GLT1D1, KCNJ11, SMYD3, MTHFS, KDM1B, SGCD, MIOS, SPTBN1, PLXDC2, MAST2, ABTB2, PTPN9, NPY, CAVIN3,
BBC3, P3H2, ARHGEF3, BMPR2, STK32B, ALDH9A1, ENG, BCAP29, FGFR2, PPARGC1A, SBF2, CSMD3, TBX5, CAMK1D
